microRNA set: GGGCUGA
Species: Mus musculus
Database: miEAA, miRBase Seed family mature

microRNAs (4):
mmu-miR-6911-5p, mmu-miR-7028-5p, mmu-miR-7079-5p, mmu-miR-7662-5p
